Organism: Gallus gallus
Source: Gene Ontology annotations
Aspect: biological process
Evidence codes: IEA electronic annotation

Genes annotated directly (3):
- C2orf69 (C2orf69 homolog): involved in, IEA
- COX1 (cytochrome c oxidase subunit I): involved in, IEA
- MT-CO1: involved in, IEA

Further genes annotated to more specific terms (67):
- A0A1L1RQ94
- A0A3Q3AUQ1
- A0A8V0YFA0
- A0A8V0ZUL9
- ATP5B (ATP synthase, H+ transporting, mitochondrial F1 complex, beta polypeptide)
- ATP5C1 (ATP synthase, H+ transporting, mitochondrial F1 complex, gamma polypeptide 1)
- ATP5D (ATP synthase, H+ transporting, mitochondrial F1 complex, delta subunit)
- ATP5H (ATP synthase, H+ transporting, mitochondrial Fo complex subunit D)
- ATP5J2 (ATP synthase, H+ transporting, mitochondrial Fo complex subunit F2)
- ATP5L (ATP synthase, H+ transporting, mitochondrial Fo complex subunit G)
- ATP5O (ATP synthase, H+ transporting, mitochondrial F1 complex, O subunit)
- ATP5PB (ATP synthase peripheral stalk-membrane subunit b)
- COX4I1 (cytochrome c oxidase subunit 4I1)
- COX5A (cytochrome c oxidase subunit 5A)
- COX5B (cytochrome c oxidase subunit 5B)
- COX6A1 (cytochrome c oxidase subunit 6A1)
- COX6C (cytochrome c oxidase subunit 6C)
- COX7A2 (cytochrome c oxidase subunit 7A2)
- COX7A2L (cytochrome c oxidase subunit 7A2 like)
- COX7B (cytochrome c oxidase subunit 7B)
- COX7C (cytochrome c oxidase subunit 7C)
- COX8A (cytochrome c oxidase subunit 8A)
- CYCS (cytochrome c, somatic)
- CYTB (cytochrome b)
- FAM210B (family with sequence similarity 210 member B)
- MT-ATP6
- MT-CO2
- MT-CO3
- MT-CYB
- MT-ND1
- MT-ND2
- MT-ND3
- MT-ND4
- MT-ND4L
- MT-ND5
- MT-ND6
- MTNAP1 (mitochondrial nucleoid associated protein 1)
- ND2 (NADH dehydrogenase subunit 2)
- ND5 (NADH dehydrogenase subunit 5)
- NDUFA10 (NADH:ubiquinone oxidoreductase subunit A10)
- NDUFA11 (NADH:ubiquinone oxidoreductase subunit A11)
- NDUFA8 (NADH:ubiquinone oxidoreductase subunit A8)
- NDUFB2 (NADH:ubiquinone oxidoreductase subunit B2)
- NDUFB3 (NADH:ubiquinone oxidoreductase subunit B3)
- NDUFB6 (NADH:ubiquinone oxidoreductase subunit B6)
- NDUFB8 (NADH:ubiquinone oxidoreductase subunit B8)
- NDUFB9 (NADH:ubiquinone oxidoreductase subunit B9)
- NDUFC2 (NADH dehydrogenase (ubiquinone) 1, subcomplex unknown, 2, 14.5kDa)
- NDUFS1 (NADH:ubiquinone oxidoreductase core subunit S1)
- NDUFS2 (NADH:ubiquinone oxidoreductase core subunit S2)
- NDUFS3 (NADH:ubiquinone oxidoreductase core subunit S3)
- NDUFS6 (NADH:ubiquinone oxidoreductase subunit S6)
- NDUFS7 (NADH:ubiquinone oxidoreductase core subunit S7)
- NDUFS8 (NADH:ubiquinone oxidoreductase core subunit S8)
- NDUFV1 (NADH:ubiquinone oxidoreductase core subunit V1)
- NDUFV2 (NADH:ubiquinone oxidoreductase core subunit V2)
- NDUFV3 (NADH:ubiquinone oxidoreductase subunit V3)
- SDHA (succinate dehydrogenase complex flavoprotein subunit A)
- SDHC (succinate dehydrogenase complex subunit C)
- SDHD (succinate dehydrogenase complex subunit D)
- STOML2 (stomatin like 2)
- UQCR10 (ubiquinol-cytochrome c reductase, complex III subunit X)
- UQCR11 (ubiquinol-cytochrome c reductase, complex III subunit XI)
- UQCRB (ubiquinol-cytochrome c reductase binding protein)
- UQCRFS1 (ubiquinol-cytochrome c reductase, Rieske iron-sulfur polypeptide 1)
- UQCRHL (ubiquinol-cytochrome c reductase hinge protein like)
- UQCRQ (ubiquinol-cytochrome c reductase complex III subunit VII)

GO term: oxidative phosphorylation
The phosphorylation of ADP to ATP that accompanies the oxidation of a metabolite through the operation of the respiratory chain. Oxidation of compounds establishes a proton gradient across the membrane, providing the energy for ATP synthesis.
Identifier: GO:0006119
Synonyms: respiratory-chain phosphorylation
Parent terms: is a aerobic respiration
Child terms with annotated genes: aerobic electron transport chain (52); ATP synthesis coupled electron transport (55); proton motive force-driven mitochondrial ATP synthesis (12)
